Organism: Arabidopsis thaliana
Source: Gene Ontology annotations
Aspect: biological process
Evidence codes: IMP mutant phenotype

Genes annotated directly (1):
- AT1G54440 (Polynucleotidyl transferase, ribonuclease H fold protein with HRDC domain-containing protein): acts upstream of or within, IMP PMID:24726328

GO term: positive regulation of transcription by RNA polymerase V
Any process that activates or increases the frequency, rate or extent of transcription mediated by RNA polymerase V.
Identifier: GO:1904281
Synonyms: positive regulation of transcription from RNA pol V promoter; positive regulation of transcription from RNA polymerase V promoter; up regulation of transcription from RNA pol V promoter; up regulation of transcription from RNA polymerase V promoter; up-regulation of transcription from RNA pol V promoter; up-regulation of transcription from RNA polymerase V promoter
Parent terms: is a positive regulation of DNA-templated transcription; is a regulation of transcription by RNA polymerase V
Regulates: positively regulates transcription by RNA polymerase V
